Organism: Mus musculus
Source: MSigDB 2026.2.Mm, GO biological process

Members (168):
Pglyrp1, Exoc7, Ift80, Cd209c, Ilf3, Nectin2, Ltf, Furin, Gpx2, Gbp2, Scarb1, Vps18, Exoc2, Fuca2, Insr, Lrp4, Tyro3, Bpifa1, Chmp2b, Pikfyve, Chmp3, Cd55b, Acp2, Smpd1, Zfp639,
F2rl1, Frk, Avpr1b, Kpna6, Plscr1, Tmprss11e, Ace2, Rnasek, Gbp3, Cd300ld, Vps16, Gbp2b, Spint1, Pcx, Bsg, Hmgb1, Zdhhc9, Ctsj, Itgb3, Chmp2a, Havcr1, Cysrt1, Gbp5, Cd209e, Slamf1,
Siva1, Chmp1a, Hsp90ab1, Chmp7, Dynlt1b, Lgals1, Tsg101, Naip5, Nectin1, Bpifa5, Pomc, Trim31, Vapa, Vps4a, Cav1, Cd81, Cd55, Gbp9, Rab7, Nrp1, Bst2, Tmprss2, BC051665, Vapb, Clec4g,
Cts8, Vps37b, Bcl2l11, Cd74, Icam1, Vldlr, Plg, Arl8b, Bad, Npc1, Cd209a, Timd2, Pvr, Itgav, Gpx1, Fmr1, Slc3a2, Timd6, Cd4, Vamp8, Trim25, Kpna2, Gpr15, Vps4b, Tmprss4,
Cr2, Trim11, Cd209b, Gbp6, Axl, Lrrc15, Fbln1, Phb1, Cldn1, Cxcl5, Cldn6, Gbp7, Dpp4, Plscr1l1, Cul5, Cd209d, Trim15, Eps15, Trim38, Chmp1b, Zdhhc20, Cd300lf, Ctsm, Clec5a, Ppara,
Pglyrp2, Dag1, Agtr1a, Grk2, Hs3st5, Jpt2, Myh9, Pglyrp3, Hspd1, Timd5, Slc7a1, Hyal2, Cldn9, Agtr1b, Tmprss11d, Cts3, AU040320, Trim62, Fn1, Ch25h, Tpcn2, Gas6, Ddb1, Nectin3, Lrp1,
Nectin4, Chmp4c, Myh10, Slc20a2, Chmp5, Tpcn1, Chmp6, Cav2, Xpr1, Uvrag, Pglyrp4, Avp, Arg1, Siglec1, Plscr2, Ctsb, Tmprss11a, P4hb

Gene set: GOBP_BIOLOGICAL_PROCESS_INVOLVED_IN_SYMBIOTIC_INTERACTION
biological process involved in symbiotic interaction
Exact source: GO:0044403
